Set: SOS2
Species: Homo sapiens
Database: Harmonizome dataset Pathway Commons Protein-Protein Interactions
Description: son of sevenless homolog 2 (Drosophila).  (NCBI Entrez Gene Database, 6655)
Link: http://www.ncbi.nlm.nih.gov/gene/6655
Set type: interacting protein
Association: protein-protein associations from low-throughput or high-throughput protein-protein interaction data
Measurement: association by data aggregation

Genes (216):
RAB11B, PRKCA, TAB1, PTPN11, IL2RA, PIK3AP1, SH3D19, DNM3, NRAS, SH2D5, PRKCH, RBBP6, FRS2, SLC25A5, YWHAQ, RHOB, PPM1B, RADIL, KRAS, IL10RB, IL11, GIT1, ABI1, RXRB, ASAP1,
IL2RB, IL1A, RAC3, RHOJ, SLA2, PRKCE, IL10RA, RERG, SHC1, KIRREL1, PTPN12, DOCK5, SLAIN2, CXCR2, EGFR, RHOV, IL9, BCR, AGER, SRC, PRKCB, GAREM2, IL23A, RHOQ, SNX9,
INPPL1, WIPF1, PRKCD, ABL2, MRAS, WDR44, IL12RB2, RHOH, AKT3, RRAS, RHOBTB2, MYCBP, TTBK2, CBLB, HRAS, PRKCI, YWHAE, ERRFI1, EPS15, NCKAP1, RAPGEF1, IL3RA, IL21, GRB2, CD2AP,
IL12RB1, PIK3CB, ELMO2, IL18, IL13, FGD6, SPRY3, IL5RA, PRKCG, DNM2, PDGFB, SIRPA, AP2A1, YWHAH, CDC42, SH3PXD2B, IRS4, UBASH3B, YWHAB, RHOG, PIK3C2B, PLCG1, DDX6, ASAP2, PRKD3,
CSRP1, DNM1, ABL1, RHOF, IL4, YWHAZ, RHOT2, SOS1, CXCR1, WDR6, CRK, IL13RA1, PDGFRA, RHOU, IL6ST, IL20RA, CSK, PRKD2, PDGFA, DIAPH1, WDR77, PIK3R3, DOCK4, PIK3R1, ESR1,
CBL, VAV3, ITSN2, IL11RA, MAP4K3, PPP1CC, RAC1, PPP5C, AGO2, SNX18, EPS15L1, IL10, FAU, UBASH3A, PTPN18, PRKD1, SH3PXD2A, GAB1, IL5, ARHGAP20, AKT2, NCK1, RRAS2, IL6R, MAP4K5,
ODR4, PIK3R2, CRKL, IL13RA2, STAMBP, AP2M1, PRKCQ, ARAP1, PACSIN3, RHOD, NRF1, IRS2, PDGFRB, SPRY2, IL17F, KHDRBS1, EDC4, WIPF2, HACD3, TEC, SPRY4, ASAP3, RHOC, WIPF3, YWHAG,
TTYH2, SLC25A13, IL2, CTTN, PIK3CA, LRRK1, AGO1, IL6, ARHGAP12, IL15RA, TSG101, SPINDOC, RAC2, PSTPIP2, CASS4, WASL, IL4R, IGF2BP1, AKT1, NISCH, GRAP2, GAB2, SYNJ1, RHOT1, PPP1CA,
SPRY1, IL17A, HGS, IL7, GAREM1, SLC25A6, BIN1, PRKCZ, IL15, HUNK, FYN, RHOBTB1, RHOA, PTPRJ, IRS1, RASA1
